microRNA set: MELK
Species: Homo sapiens
Database: miEAA, NPInter mature

microRNAs (10):
hsa-miR-518b, hsa-miR-212-3p, hsa-miR-103a-2-5p, hsa-miR-518a-3p, hsa-miR-330-3p, hsa-miR-132-3p, hsa-miR-518f-3p, hsa-miR-551b-3p, hsa-miR-518d-3p, hsa-miR-518c-3p
